Gene list: anterior neural plate formation (GO:0090017)
Species: Danio rerio
Database: FishEnrichr library GO Biological Process GeneRIF Predicted zscore
Set type: genes predicted for the term from their co-expression with genes already linked to it

Genes (93):
pcna, akt2, fezf2, ssrp1a, selenoh, jam3b, igf2bp1, esco2, smo, axin1, hells, dvl2, ddx46, rad21a, fbl, rbpja, cdc25b, ajuba, elavl1a, wnt5b, six3b, ncapd2, snu13b, rarab, nolc1,
dld, dag1, ctnna1, foxi1, ctcf, arf1, ctnnb2, gspt1l, ctbp1, pes1, fgf3, ttk, efnb2b, nog1, ror2, metap2b, dtl, amotl2a, ybx1, cdh2, her1, smarcc1a, fzd7a, panx1a, tfap2a,
ephb4b, hcfc1a, gpc4, etv4, sfrp1a, utp25, ryk, ddx39ab, cers2b, smad5, cdt1, sp5l, gar1, slc16a1b, vangl2, smarca4a, alcamb, hes6, sae1, carm1, anln, hes3, lamb1a, chd7, yap1,
ncaph, snai1a, cyp26a1, sall4, lama1, uhrf1, rax, apela, prpf8, nucleolin, hdac1, nusap1, chd8, cad, ewsr1a, pard6gb, fgfr1a, racgap1
